Gene list: Gluten Intolerance
Species: Homo sapiens
Database: Harmonizome dataset DisGeNET Gene-Disease Associations
Link: https://www.disgenet.org/browser/0/1/0/C4317045
Set type: disease
Association: gene-disease associations curated from genetic association studies
Measurement: genetic association by data aggregation from genome-wide association and other genetic association studies

Genes (16):
ACAD8 CCR2 CD48 CNTNAP2 HLA-DQA1 IFNG IGFALS IL17A IL1A IL1B MYO9B NRXN1 PI3 SOD1 TGM2 TGM6
